peroxisome proliferator activated receptor binding
Xenopus tropicalis, Gene Ontology annotations

Binding to a peroxisome proliferator activated receptor, alpha, beta or gamma.

Identifier: GO:0042975
Synonyms: PPAR binding
Parent terms: is a signaling receptor binding
Aspect: molecular function
Evidence codes: IBA biological aspect of ancestor

Genes annotated directly (3):
- asxl1 (ASXL transcriptional regulator 1): enables, IBA
- asxl2 (ASXL transcriptional regulator 2): enables, IBA
- asxl3 (ASXL transcriptional regulator 3): enables, IBA
